Set: HS939T
Species: Homo sapiens
Database: Harmonizome dataset CCLE Cell Line Gene Expression Profiles
Set type: cell line
Association: gene-cell line associations by differential expression of gene across cell lines
Measurement: gene expression by microarray

High expression (168):
ARHGEF11 ABCD1 TRIM48 SHROOM4 MELTF FAM47B TRPV4 TMEM171 OSTM1 CLRN1 ST8SIA1 MC1R TRBV25-1 PHACTR1 PRNP RAB5C HTATSF1P2 DNAI3 SLAMF9 RPS6KA5 FLT1 POPDC1 HCCAT5 CCL18 SHROOM2
S100B SCUBE2 TNP1 BAIAP2L2 EXTL1 PFKFB4 TMTC2 UCN2 PMP2 KRT27 SFT2D2 SLC43A3 COL19A1 GAL3ST4 LOXL3 CHAMP1 CCN3 PLXNB3 MMP8 TRIM51 CD109 ANKS1A NES CSPG4 NCK2
PKNOX2 DSTYK GAS7 MMP17 LYPD1 ASB9 UBE3C APOD MTRES1 KLHL21 GLRX2 LINC00327 FAM167B DCSTAMP KANK1 FAM120B TIMP3 KIF6 CTSK INPP5F ATOX1 SLC20A1 SOX8 PHLDA2 CYTH3
THEM4 CNP SHC4 AP1S2 ITGB8 PAX3 HMG20B CYP2U1 SSH1 IGSF8 GSN C10orf90 AEBP1 TYR TOMM7 MAD1L1 ABR LGI3 ABL2 NPY2R NGFR ADAM23 LMNA LOC285000 TRPV2
SELENON KIAA1549L ARMC9 BBS5 FRMD8 LINC00518 NPL POLR3G MYOT PPT2 KAT2B RPTOR MCOLN3 TUBB2A GPNMB TAF7L S100A1 SOX10 PLP1 SCARB1 MFSD12 NLGN1 IFNGR2 CHST6 LINC00520
ARSB CADM4 TIMP2 INPP4B ZFP91 SNX10 TBC1D16 COL5A3 EGR3 AMOTL1 LINC00589 MX2 ZCCHC17 WIPI1 MDGA2 EDNRB FKBP1A GPR155 ATG101 BIN3 MGC16025 ITIH5 AIM2 FOXD3 TRPM3
MLANA RXYLT1 CATSPERT CPA1 IL1RAP GMPR CDH19 HERC2 MMP14 STK32B GALNT2 KRTAP7-1 KIAA1755 SLC35B3 LPXN ADAM19 SGCD SMIM29

Low expression (253):
ROS1 LOC400958 SLC26A9 BMP3 CLDN8 CTDSPL2 ZC2HC1B EPC1 C6orf118 PRSS8 SLC9A3 ENTPD2 CLSTN3 LOC100128653 PLA2G12B SPINK7 WFIKKN1 AP3B2 HS3ST6 PIM1 HSPB9 MOBP CDH23 GUCA1B ABCB11
REG3G FGF19 SYN1 PLA2G1B RNF212 CRYBB3 AQR ATP2A3 SAXO4 NGB COL20A1 RTF1 RD3 LCK GSX2 XPNPEP2 MGC15885 LOC401176 PGR ZNF48 FBXW9 FNDC8 SLC44A4 TREML2 ALB
NPAP1 SLC17A2 HLA-DOA CCDC33 CCNY WAC SMTNL2 KRT25 STK31 CLVS1 OOEP NRAD1 SIX2 MROH9 GNAO1-AS1 DUSP21 ZRANB1 FMO9P CES4A DNAJB8-AS1 ACOXL LOC283038 CHD5 CPNE9 KIRREL2
RUNX2 NSG2 APC2 LOC100289361 PLD4 ACE CPLX2 ZNF483 TOP6BL ANKRD13B NDST4 LOC100652999 KCNH3 SHF TRAV12-3 MCHR1 C20orf141 MYO1G PPM1L PAOX MMP7 NOXO1 CA3 LOC151174 PLA2G4F
MIR600HG POLR2J4 ZNF35 ARSF FTCD LARP4B SRP14 ALLC TREML1 HYDIN GNAT2 RPS24 CYP4F2 TRAV26-2 SIRT1 IL1RAPL2 C5AR2 AFMID LOC643201 HAO1 GMNC TCF15 ZNF221 LOC100506790 GDAP1L1
CYSRT1 PGLYRP4 PRLH PRRG2 CD3E NSUN6 LINC00486 FLJ25758 CRISP1 NT5C2 HOXA-AS3 WNT10A BMS1 FAS-AS1 ZBTB7C-AS2 HSF2 TRDN ACHE FAM171A2 UVRAG-DT CSRP3 TTC21A MYH7B SMPDL3B FFAR4
TNFRSF18 KCNC3 HAVCR2 EMC4 HSD11B2 VWA7 SCTR SPRN SCAMP5 PDCD4 OR1I1 SOX14 LOC100506431 MAPK8 SULT4A1 TMEM37 IRAG1-AS1 VIT PER3P1 PIH1D1 UBE2DNL GHSR CDH4 MGC15705 OGA
GFRA3 TAB2 RTBDN ZNF154 LMX1A LUZP4 SF3B5 ZBTB16 TRAV8-1 ULK4 CAPN12 ELAVL3 PRMT8 INSYN1 CYP2A7 LOC285627 OR8D2 LINC00528 PLA2G10 TRAV12-2 TAS2R3 PTPRN KCNA7 DNAJC27-AS1 GFRA4
SRCIN1 CNGA4 HMCN2 ZBTB12 TMEM72-AS1 SULT1A1 DCAF12L1 PLA2G2F OSM TET3 KLHL40 DTWD1 ALX3 ATP1B2 GDPD3 ADGRF3 WTAP GDI2 EEF1AKMT2 CRH EPN3 GOLGA2P5 SEC14L5 TMEM235 KRT38
ILDR2 PRX CACNG1 NRARP GABRG3 ADRA1D ZNF33B DLG1 IGKV1D-8 MAP3K4 S1PR3 ECRG4 RS1 LOC100507557 CACNG4 SLC28A1 LINC02961 VENTX SLC26A1 NYAP2 LOC441601 CTXN1 NIPSNAP1 SEZ6L TLK1
USP2 SYNGAP1 SLC16A9
